# C5L2 anaphylatoxin chemotactic receptor binding

Organism: Homo sapiens
Source: Gene Ontology annotations
Aspect: molecular function
Evidence codes: IDA direct assay

Binding to a C5L2 anaphylatoxin chemotactic receptor.

Genes annotated directly (1):
- C3 (complement C3): enables, IDA PMID:15833747

Identifier: GO:0031715
Parent terms: is a C5a anaphylatoxin chemotactic receptor binding
